# Liver Diseases, Alcoholic

Organism: Mus musculus
Source: miEAA, MNDR mature

microRNAs (1):
- mmu-miR-223-3p
